Organism: Saccharomyces cerevisiae S288C
Source: Gene Ontology annotations
Aspect: molecular function
Evidence codes: IDA direct assay; IMP mutant phenotype

Genes annotated directly (1):
- SEC14 (phosphatidylinositol/phosphatidylcholine transfer protein SEC14): enables, IDA PMID:10488334; IMP PMID:10488334; IDA PMID:10848624; IDA PMID:2407740

Further genes annotated to more specific terms (5):
- DNF1 (aminophospholipid-translocating P4-type ATPase DNF1)
- DNF2 (aminophospholipid-translocating P4-type ATPase DNF2)
- DNF3 (aminophospholipid-translocating P4-type ATPase DNF3)
- DRS2 (aminophospholipid-translocating P4-type ATPase DRS2)
- LEM3 (Lem3p)

GO term: phosphatidylcholine intramembrane carrier activity
Enables the transport of phosphatidylcholine from a region of a membrane to a different region on the same membrane.
Identifier: GO:0008525
Parent terms: is a intramembrane lipid carrier activity
Child terms with annotated genes: phosphatidylcholine floppase activity (3); phosphatidylcholine flippase activity (4)
